microRNA set: Btg2
Species: Mus musculus
Database: miEAA, miRTarBase mature

microRNAs (10):
mmu-miR-132-3p mmu-miR-17-5p mmu-miR-1897-5p mmu-miR-25-3p mmu-miR-32-5p mmu-miR-363-3p mmu-miR-367-3p mmu-miR-466q mmu-miR-92a-3p mmu-miR-92b-3p
